GO term: negative regulation of chloride transport
Species: Gallus gallus
Database: Gene Ontology annotations
Description: Any process that stops, prevents or reduces the frequency, rate or extent of chloride transport.
Identifier: GO:2001226
Parent terms: is a negative regulation of monoatomic anion transport; is a regulation of chloride transport
Regulates: negatively regulates chloride transport
Aspect: biological process
Evidence codes: IEA electronic annotation

Genes annotated directly (1):
- GABRE (gamma-aminobutyric acid type A receptor gamma3 subunit): involved in, IEA
